GO term: NADP phosphatase activity
Species: Mus musculus
Database: Gene Ontology annotations
Description: Catalysis of the reaction: H2O + NADP+ = NAD+ + phosphate.
Identifier: GO:0019178
Parent terms: is a phosphatase activity
Aspect: molecular function
Evidence codes: IEA electronic annotation; ISO sequence orthology; ISS sequence or structural similarity

Genes annotated directly (1):
- Noct (nocturnin): enables, ISS; IEA; ISO
